Organism: Mus musculus
Source: miEAA, miRTarBase mature

microRNAs (6):
- mmu-miR-3104-3p
- mmu-let-7b-5p
- mmu-miR-377-3p
- mmu-miR-342-3p
- mmu-miR-7b-5p
- mmu-miR-136-5p

microRNA set: Zdhhc24
